# Acroblast

Organism: Homo sapiens
Source: Harmonizome dataset COMPARTMENTS Text-mining Protein Localization Evidence Scores 2025
Set type: cellular component
Association: protein-cellular component associations from automated text-mining of biomedical literature
Measurement: association by text-mining

A cone-shaped structure in the head of a spermatozoon, which is formed by the coalescence of Golgi fragments following the completion of meiosis. The acroblast is situated adjacent to the acrosomal vesicle. (Gene Ontology, GO_0036063)

Genes (145):
COG5, COG7, COG1, COG8, MZT1, VPS54, GCC1, SPAG4, COG3, TRAPPC9, RAB11A, GOPC, SASS6, ANLN, DNAJC6, TRIP11, GOLGA2, GGA1, GOLPH3, COG4, PKMYT1, VPS53, SCFD1, CPAP, KLHL10,
GOLGA1, ARCN1, INPP5F, ALG2, ARL5A, COPA, MAN2A1, LRP12, SEC23IP, LGALS4, SNX33, POC1A, PLK4, POC1B, EXOC8, DDHD2, LRP10, DDHD1, EXOC4, PIGT, ADD3, SLC35B2, COG2, ADD2, SEPTIN1,
STX5, PMM2, CHPF, ADD1, SNX18, MAN2A2, PFN4, PFN3, FUCA2, RSPH9, COPB1, RSPH4A, CEP97, COPE, DNAAF1, AP1M1, SORL1, ACLY, VPS51, PFN1, SEC13, ALG11, TENT2, TUBGCP2, GOLGA8B,
DNAI2, GOLIM4, GGA2, GOSR1, BET1, SGMS1, FUCA1, COPZ1, NEDD1, M6PR, AGK, LNPEP, CBY1, CORIN, USO1, CDK1, GCNT2, TUBGCP3, VPS52, STX16, SEPTIN6, PCNT, GGA3, DNAI1, B4GALT1,
CERK, COPB2, ADARB1, KLC4, EIF4G2, STX7, VPS28, SEC16A, CYFIP1, RAB14, SNX9, CDK5RAP2, SLC25A37, RAB32, TPT1, BBS1, SYNCRIP, STAB1, ATP6AP2, NAPSA, KLC3, CCP110, SLC25A1, CERT1, YKT6,
EXOC6, EXOC3, HM13, RUVBL2, EARS2, TECR, RACGAP1, SLC38A3, PAPOLB, SEC63, LAMP1, PAPOLA, NEXN, PAPOLG, CCNA1, LMAN1, SEC24B, SEPTIN7, VTI1B, EXOC7

Link: http://amigo.geneontology.org/amigo/term/GO:0036063
